GO term: muscle cell postsynaptic specialization
Species: Drosophila melanogaster
Database: Gene Ontology annotations
Description: A postsynaptic specialization that is part of a neuromuscular junction.
Identifier: GO:0097482
Synonyms: muscle cell postsynaptic density; muscle fiber postsynaptic density
Parent terms: is a postsynaptic specialization; part of postsynapse of neuromuscular junction
Aspect: cellular component
Evidence codes: IDA direct assay

Genes annotated directly (13):
- eIF4E1 (eukaryotic translation initiation factor 4E1): is active in, IDA PMID:15541314
- Fas2 (Fasciclin 2): located in, IDA PMID:19850080
- GluRIIA (Glutamate receptor IIA): located in, IDA PMID:15788778; IDA PMID:16136672
- GluRIIB (Glutamate receptor IIB): located in, IDA PMID:15788778
- GluRIIC (Glutamate receptor IIC): located in, IDA PMID:15788778
- GluRIID (Glutamate receptor IID): located in, IDA PMID:15788778
- GluRIIE (Glutamate receptor IIE): located in, IDA PMID:15788778
- Magi (magi): located in, IDA PMID:23583177
- Neto (Neuropilin and tolloid-like): located in, IDA PMID:22499592
- Pak (p21-activated kinase): located in, IDA PMID:11709153
- par-6 (par-6): located in, IDA PMID:23583177
- pum (pumilio): is active in, IDA PMID:15541314
- RtGEF (Rho-type guanine nucleotide exchange factor): located in, IDA PMID:11709153
